# positive regulation of intrinsic apoptotic signaling pathway by p53 class mediator

Organism: Mus musculus
Source: Gene Ontology annotations
Aspect: biological process
Evidence codes: IDA direct assay; IEA electronic annotation; IMP mutant phenotype; ISO sequence orthology

Any process that activates or increases the frequency, rate or extent of intrinsic apoptotic signaling pathway by p53 class mediator.

Genes annotated directly (7):
- Sh3glb1 (SH3-domain GRB2-like B1 (endophilin)): involved in, IDA PMID:24523556
- Pdcd5 (programmed cell death 5): involved in, IMP PMID:28051100
- Trp53bp1 (transformation related protein 53 binding protein 1): involved in, IEA; ISO
- Myc (Myc proto-oncogene, bHLH transcription factor): involved in, ISO
- Ubb (ubiquitin B): acts upstream of or within, ISO PMID:17571083
- Rps7 (ribosomal protein S7): involved in, IEA; ISO
- Msx1 (msh homeobox 1): involved in, IEA; ISO

Further genes annotated to more specific terms (4):
Knl1, Rpl26, Steap3, Trp73

Identifier: GO:1902255
Synonyms: positive regulation of intrinsic apoptotic signaling pathway by signal transduction by p53 class mediator; up regulation of intrinsic apoptotic signaling pathway by p53 class mediator; up regulation of intrinsic apoptotic signaling pathway by signal transduction by p53 class mediator; up-regulation of intrinsic apoptotic signaling pathway by p53 class mediator; up-regulation of intrinsic apoptotic signaling pathway by signal transduction by p53 class mediator; upregulation of intrinsic apoptotic signaling pathway by p53 class mediator
Parent terms: is a positive regulation of signal transduction by p53 class mediator; is a regulation of intrinsic apoptotic signaling pathway by p53 class mediator; is a positive regulation of intrinsic apoptotic signaling pathway
Regulates: positively regulates intrinsic apoptotic signaling pathway by p53 class mediator
Child terms with annotated genes: positive regulation of intrinsic apoptotic signaling pathway in response to DNA damage by p53 class mediator (4)
